Organism: Homo sapiens
Source: Probes & Drugs

Targets (7):
- KDM4E (lysine demethylase 4E): biochemical pActivity 4.4
- LEF: biochemical pActivity 4.5
- NPC1 (NPC intracellular cholesterol transporter 1): biochemical pActivity 6.65
- RAB9A (RAB9A, member RAS oncogene family): biochemical pActivity 6.5
- RORC (RAR related orphan receptor C): biochemical pActivity 4.92
- SMN1 (survival of motor neuron 1, telomeric): biochemical pActivity 6.0
- TP53 (tumor protein p53): biochemical pActivity 5.08

Compound: PD226221
